# protein farnesyltransferase activity

Organism: Drosophila melanogaster
Source: Gene Ontology annotations
Aspect: molecular function
Evidence codes: IBA biological aspect of ancestor; IEA electronic annotation

Catalysis of the reaction: L-cysteinyl-[protein] + (2E,6E)-farnesyl diphosphate = S-(2E,6E)-farnesyl-L-cysteinyl-[protein] + diphosphate.

Genes annotated directly (2):
- Fnta (Farnesyl transferase alpha subunit): contributes to, IBA | enables, IEA
- Fntb (Farnesyl transferase beta subunit): contributes to, IBA | enables, IEA

Identifier: GO:0004660
Synonyms: protein-cysteine farnesyltransferase activity
Parent terms: is a protein prenyltransferase activity
